Organism: Homo sapiens
Source: Alliance of Genome Resources disease annotations
Evidence codes: IAGP association of genotype and phenotype; IEA electronic annotation

Associated genes (4):
- TGM1 (transglutaminase 1): implicated via orthology, IEA based on Tgm1 (Mmu) | implicated, IAGP PMID:7824952; IAGP
- ABCA12 (ATP binding cassette subfamily A member 12): implicated, IAGP PMID:12915478
- ABHD5 (abhydrolase domain containing 5, lysophosphatidic acid acyltransferase): implicated, IAGP PMID:11590543
- ALOXE3 (arachidonate epidermal lipoxygenase 3): implicated, IAGP PMID:11773004

Disease: autosomal recessive congenital ichthyosis 1
An autosomal recessive congenital ichthyosis that is characterized by lamellar ichthyosis, ectropion, eclabium and hyperkeratosis that has material basis in homozygous or compound heterozygous mutation in the TGM1 gene on chromosome 14q11.2.
Identifier: DOID:0060656
Synonyms: ARCI1; AUTOSOMAL RECESSIVE CONGENITAL ICHTHYOSIS TYPE 1; bathing suit ichthyosis; collodion baby syndrome; collodion baby syndromes; collodion fetus
Parent terms: is a autosomal recessive congenital ichthyosis
